Gene list: Ampicillin
Species: Homo sapiens
Database: Harmonizome dataset CTD Gene-Chemical Interactions
Description: A penicillin in which the substituent at position 6 of the penam ring is a 2-amino-2-phenylacetamido group. (Chemical Entities of Biological Interest Ontology, CHEBI_28971)
Link: http://ctdbase.org/detail.go?type=chem&acc=D000667
Set type: chemical
Association: gene-chemical associations by manual literature curation
Measurement: association by literature curation

Genes (9):
- ABCC4 (ATP binding cassette subfamily C member 4 (PEL blood group))
- HMGB1 (high mobility group box 1)
- IL1B (interleukin 1 beta)
- MPO (myeloperoxidase)
- NOS2 (nitric oxide synthase 2)
- PGD (phosphogluconate dehydrogenase)
- PON1 (paraoxonase 1)
- SLC1A2 (solute carrier family 1 member 2)
- TNF (tumor necrosis factor)
